Relations of Homo sapiens ALDH8A1 in curated interaction databases, through Pathway Commons

ALDH8A1 interacts with ADSL (BioGRID) [PMID 26344197]; ALDH5A1 (BioGRID) [PMID 26344197]; ALDH6A1 (IntAct/BioGRID) [PMID 26186194, 28514442, 33961781]; APEX1 (BIND) [PMID 15674341]; APP (BioGRID) [PMID 21832049]; ATF2 (BIND) [PMID 15546613]; CNN2 (BioGRID) [PMID 26344197]; CTNNB1 (BIND) [PMID 15735679]; DDX39A (BioGRID) [PMID 32393512]; DDX5 (BIND) [PMID 15660129]; DPP3 (BioGRID) [PMID 26344197]; E2F1 (BIND) [PMID 11799066, 11799067]; E2F4 (BIND) [PMID 11799066, 11799067, 15525513, 15782160]; EP300 (BIND) [PMID 11314031]; ESD (BioGRID) [PMID 26344197]; H4C1 (BIND) [PMID 15688035]; H4C11 (BIND) [PMID 15688035]; H4C12 (BIND) [PMID 15688035]; H4C13 (BIND) [PMID 15688035]; H4C14 (BIND) [PMID 15688035]; H4C15 (BIND) [PMID 15688035]; H4C16 (BIND) [PMID 15688035]; H4C2 (BIND) [PMID 15688035]; H4C3 (BIND) [PMID 15688035]; H4C4 (BIND) [PMID 15688035].
ALDH8A1 interacts with H4C5 (BIND) [PMID 15688035]; H4C6 (BIND) [PMID 15688035]; H4C8 (BIND) [PMID 15688035]; H4C9 (BIND) [PMID 15688035]; HDAC1 (BIND) [PMID 15674334]; HNF4A (BIND) [PMID 14988562]; JUN (BIND) [PMID 15546613]; KDM5A (BIND) [PMID 15949438]; LRRK2 (IntAct) [PMID 24725412]; MED1 (BIND) [PMID 15989967]; MED15 (BioGRID) [PMID 26186194]; MED21 (BIND) [PMID 15989967]; MITF (BIND) [PMID 15716956]; MYC (BIND) [PMID 15856024]; NPEPL1 (BioGRID) [PMID 26344197]; PAX3 (BIND) [PMID 15688035]; POLR2A (BIND) [PMID 15899964]; POLRMT (BIND) [PMID 16079853]; PRKN (BioGRID) [PMID 35256949]; RB1 (BIND) [PMID 15716956, 15949438]; RBL2 (BIND) [PMID 15525513, 15949438]; RHOBTB1 (BIND) [PMID 15949438]; RPUSD2 (IntAct/BioGRID) [PMID 26186194, 28514442, 33961781]; SMARCA4 (BIND) [PMID 15780937]; SMC4 (BioGRID) [PMID 26186194].
ALDH8A1 interacts with SP1 (BIND) [PMID 11314031, 15674334]; SP3 (BIND) [PMID 11314031]; TAF1 (BIND) [PMID 15899964]; TAF4B (BIND) [PMID 15601843]; TP53 (BIND) [PMID 15660129, 15674334, 15856012, 15989967, 16009130]; TP63 (BIND) [PMID 15856012]; TP73 (BIND) [PMID 15856012, 15893728]; ZBTB17 (BIND) [PMID 15856024, 16142238].